Organism: Schizosaccharomyces pombe
Source: PomBase single-locus phenotype annotations

Genes whose perturbation gives this phenotype (94):
- apm1 (AP-1 complex subunit mu): apm1delta (deletion, cell growth assay) PMID:15047861
- mga2 (IPT/TIG ankyrin repeat-containing transcription regulator): mga2delta (deletion, microscopy) PMID:23697806
- asp1 (inositol hexakisphosphate kinase/inositol pyrophosphate synthase): asp1-delta1 (partial_amino_acid_deletion, Knockdown, microscopy) PMID:10388810
- myo52 (myosin type V): myo52delta (deletion, cell growth assay) PMID:11112691
- abp2 (ARS-binding protein Abp2): abp2delta (deletion, microscopy) PMID:9488484
- lac1 (sphingosine N-acyltransferase Lac1): lac1delta (deletion, microscopy) PMID:23697806
- alp11 (tubulin-specific chaperone cofactor B): alp11-924 (partial_amino_acid_deletion, Not assayed or wild type, microscopy) PMID:10473641
- alg6 (glucosyltransferase Alg6): alg6delta (deletion, microscopy) PMID:23697806
- par1 (serine/threonine protein phosphatase PP2A regulatory subunit B-56 Par1): par1delta (deletion, microscopy) PMID:11707284; par1delta (deletion, microscopy) PMID:11380623; par1+ (wild_type, Overexpression, microscopy) PMID:11380623
- atp10 (F1-F0 ATPase assembly protein): atp10delta (deletion, microscopy) PMID:23697806
- rng10 (protein Rng10): rng10delta (deletion, microscopy) PMID:27385337
- ebp1 (protein Ebp1): ebp1delta (deletion, microscopy) PMID:30102332
- med6 (mediator complex subunit Med6): med6delta (deletion, microscopy) PMID:23697806
- wsp1 (actin assembly factor): wsp1::leu1+ (disruption, Not assayed or wild type, microscopy) PMID:11076964
- pol1 (DNA-directed DNA polymerase alpha catalytic subunit POL1): pol1delta (deletion, microscopy) PMID:8537450
- cbf11 (DNA-binding transcription factor, CBF1/Su(H)/LAG-1 family Cbf11): cbf11+ (wild_type, Overexpression, microscopy) PMID:26366556
- gad8 (serine/threonine protein kinase (AGC family) Gad8): gad8delta (deletion, microscopy) PMID:23703609
- cdc42 (Rho family GTPase Cdc42): cdc42-G12V (amino_acid_mutation, Not assayed or wild type, microscopy) PMID:26941334
- sak1 (DNA-binding transcription factor Sak1): sak1+ (wild_type, Overexpression, microscopy) PMID:25908789
- arp2 (ARP2/3 actin-organizing complex actin-related protein subunit Arp2): arp2-E316K (amino_acid_mutation, Knockdown, cell growth assay) PMID:10588653
- spg1 (GTPase Spg1): spg1+ (wild_type, Overexpression, microscopy) PMID:9649519; spg1+ (wild_type, Overexpression, microscopy) PMID:9203579; spg1-T24N (amino_acid_mutation, Not assayed or wild type, microscopy) PMID:9203579; 2 more
- hmg1 (3-hydroxy-3-methylglutaryl-CoA reductase Hmg1): hmg1-1 (partial_amino_acid_deletion, Not assayed or wild type, cell growth assay) PMID:19486165
- kin1 (MARK/PAR-1 kinase Kin1): kin1delta (deletion, microscopy) PMID:14596912; kin1delta (deletion, microscopy) PMID:19597328; kin1delta (deletion, microscopy) PMID:20501954
- ago1 (argonaute): ago1-NT (partial_amino_acid_deletion, Overexpression, microscopy) PMID:17043360
- sog2 (leucine-rich repeat protein Sog2): sog2-delta1 (partial_amino_acid_deletion, Not assayed or wild type, microscopy) PMID:23649273
- ypa1 (type 2A protein phosphatase regulator): ypa1delta (deletion, microscopy) PMID:23697806
- eng1 (cell septum surface endo-1,3-beta-glucanase Eng1): eng1delta (deletion, microscopy) PMID:16317047
- eaf1 (RNA polymerase II transcription elongation factor Eaf1): eaf1delta (deletion, microscopy) PMID:30102332
- bub1 (protein kinase Bub1): bub1delta (deletion, microscopy) PMID:12606573
- yox1 (MBF complex corepressor Yox1): yox1delta (deletion, microscopy) PMID:19714215
- smi1 (beta-glucan synthase adaptor protein Smi1): smi1-1 (amino_acid_mutation, Not assayed or wild type, microscopy) PMID:34910579
- erd1 (EXS domain-containing protein): erd1delta (deletion, microscopy) PMID:23697806
- ell1 (RNA polymerase II transcription elongation factor Ell1): ell1delta (deletion, microscopy) PMID:30102332
- chk1 (protein kinase Chk1): chk1delta (deletion, microscopy) PMID:19723888
- toe2 (protein toe2): toe2+ (wild_type, Overexpression, microscopy) PMID:23695302
- crm1 (karyopherin/importin beta family nuclear export signal receptor Crm1): caf7-ts (unknown, Not assayed or wild type, microscopy) PMID:8569688
- ubr1 (N-end-recognizing protein, UBR ubiquitin-protein ligase E3 Ubr1): ubr1delta (deletion, microscopy) PMID:23697806
- its8 (pig-N family GPI synthesis protein): its8-1 (amino_acid_mutation, Not assayed or wild type, microscopy) PMID:11297516
- rpb7 (DNA-directed RNA polymerase II subunit Rpb7): rpb7+ (wild_type, Knockdown, microscopy) PMID:25530312
- spn1 (septin Spn1): spn1delta (deletion, microscopy) PMID:25724972
- sbp1 (Ran GTPase-binding protein Sbp1): sbp1+ (wild_type, Overexpression, cell growth assay) PMID:10397757
- cdc13 (G2/M B-type cyclin Cdc13): cdc13-117 (amino_acid_mutation, Not assayed or wild type, microscopy) PMID:2908246; cdc13-117 (amino_acid_mutation, Not assayed or wild type, microscopy) PMID:958201
- tor1 (TORC2 serine/threonine protein kinase Tor1): tor1delta (deletion, microscopy) PMID:23703609
- spn3 (mitotic septin Spn3): spn3delta (deletion, microscopy) PMID:25724972
- liz1 (plasma membrane pantothenate transmembrane transporter Liz1): liz1delta (deletion, microscopy) PMID:15075270
- rho1 (Rho family GTPase Rho1): rho1+ (wild_type, Overexpression, microscopy) PMID:18256290
- cdr2 (serine/threonine protein kinase Cdr2): cdr2+ (wild_type, Overexpression, Other) PMID:35082773
- sts5 (Dis3L2-like 3'-5'-exoribonuclease): sts5-7 (unknown, Not assayed or wild type, Flow cytometry data) PMID:8886983
- rad1 (checkpoint clamp complex protein Rad1): rad1delta (deletion, microscopy) PMID:19723888
- its3 (1-phosphatidylinositol-4-phosphate 5-kinase): its3-1 (amino_acid_mutation, Not assayed or wild type, microscopy) PMID:10950958
- cwh43 (glycosylceramide biosynthesis protein): cwh43-G753R (amino_acid_mutation, Not assayed or wild type, cell growth assay) PMID:30072439
- cdc18 (MCM loader): cdc18-15 (amino_acid_mutation, Not assayed or wild type, microscopy) PMID:11030343; cdc18-58 (amino_acid_mutation, Not assayed or wild type, microscopy) PMID:11030343; cdc18-56 (amino_acid_mutation, Not assayed or wild type, microscopy) PMID:11030343; 1 more
- rgf3 (RhoGEF for Rho1, Rgf3): rgf3+ (wild_type, Overexpression, microscopy) PMID:18256290
- pmk1 (MAP kinase Pmk1): pmk1delta (deletion, microscopy) PMID:8943330
- orb6 (serine/threonine protein kinase Orb6): orb6+ (wild_type, Knockdown, microscopy) PMID:9636183; orb6-25 (unknown, Not assayed or wild type, microscopy) PMID:20826805; orb6-25 (unknown, Not assayed or wild type, microscopy) PMID:20805322
- myo1 (myosin I myo1): myo1::his3+ (disruption, Not assayed or wild type, microscopy) PMID:11076964
- bgs1 (primary septum and spore wall linear 1,3-beta-glucan synthase catalytic subunit Bgs1): cps1-N12 (unknown, Not assayed or wild type, microscopy) PMID:10503548
- ppb1 (calcium-dependent serine/threonine protein phosphatase calcineurin catalytic subunit Ppb1): ppb1delta (deletion, microscopy) PMID:30332655
- ckb1 (CK2 family regulatory subunit Ckb1): ckb1+ (wild_type, Overexpression, microscopy) PMID:8264625
- myp2 (Myo3-like myosin II heavy chain myp2): myp2delta (deletion, microscopy) PMID:26092938; myp2::his7 (disruption, Null, microscopy) PMID:9398685
- spo20 (phosphatidylinositol/phosphatidylcholine transfer protein Spo20): spo20-KC104 (amino_acid_mutation, Not assayed or wild type, microscopy) PMID:11294895
- pkd2 (plasma membrane TRP-like calcium ion channel Pkd2): pkd2-B42 (amino_acid_deletion_and_mutation, Not assayed or wild type, microscopy) PMID:35099006; pkd2+ (wild_type, Knockdown, microscopy) PMID:31116668
- cdc15 (F-BAR domain protein Cdc15): cdc15-delta3(IDR) (partial_amino_acid_deletion, Not assayed or wild type, microscopy) PMID:31509478; cdc15-delta2(IDR) (partial_amino_acid_deletion, Not assayed or wild type, microscopy) PMID:31509478
- pxl1 (paxillin-like protein Pxl1): pxl1delta2,3 (partial_amino_acid_deletion, Not assayed or wild type, microscopy) PMID:18256290; pxl1delta (deletion, microscopy) PMID:18256290; pxl1delta (deletion, microscopy) PMID:30332655; 9 more
- sec3 (exocyst complex subunit Sec3): sec3-913 (amino_acid_mutation, Not assayed or wild type, microscopy) PMID:22891673; sec3-916 (amino_acid_mutation, Not assayed or wild type, microscopy) PMID:22891673
- toe3 (transcription factor): toe3+ (wild_type, Overexpression, microscopy) PMID:23695302
- nak1 (PAK-like kinase Nak1): nak1+ (wild_type, Knockdown, Flow cytometry data) PMID:12427731; nak1-125 (amino_acid_mutation, Not assayed or wild type, microscopy) PMID:20826805
- arc1 (ARP2/3 actin-organizing complex WD repeat subunit Sop2): sop2-1 (amino_acid_mutation, Not assayed or wild type, cell growth assay) PMID:8978670
- ppk11 (PAK-like kinase Ppk11): ppk11-delta8 (partial_amino_acid_deletion, Not assayed or wild type, microscopy) PMID:20826805; ppk11-WDF/AAA (amino_acid_mutation, Not assayed or wild type, microscopy) PMID:20826805; ppk11delta (deletion, microscopy) PMID:20826805
- hus1 (checkpoint clamp complex protein Hus1): hus1delta (deletion, microscopy) PMID:15075270
- scw1 (RNA-binding protein Scw1): scw1-1 (unknown, Not assayed or wild type, microscopy) PMID:12242222; scw1delta (deletion, microscopy) PMID:12242222
- mpg1 (mannose-1-phosphate guanyltransferase Mpg1): mpg1+ (wild_type, Knockdown, microscopy) PMID:22416758
- sid4 (SIN component scaffold protein Sid4): sid4-459 (partial_nucleotide_deletion, Not assayed or wild type, microscopy) PMID:40027523
- gef3 (RhoGEF for Cdc42/Rho3/Rho4 (Gef3)): gef3delta (deletion, microscopy) PMID:24947517; gef3delta (deletion, microscopy) PMID:25411334
- cbf12 (DNA-binding transcription factor, CBF1/Su(H)/LAG-1 family Cbf12): cbf12+ (wild_type, Overexpression, microscopy) PMID:26366556
- myo2 (myosin II heavy chain myo2): myo2-E1 (amino_acid_mutation, Not assayed or wild type, microscopy) PMID:16772338
- meu29 (protein meu29): meu29delta (deletion, microscopy) PMID:23697806
- noc3 (Noc2p-Noc3p complex subunit Noc3): noc3-IIPGY-271-AAAAA (amino_acid_mutation, Not assayed or wild type, microscopy) PMID:18606828
- mcs2 (transcription factor TFIIH complex cyclin Mcs2): mcs2delta (deletion, microscopy) PMID:8467814
- vps45 (vacuolar sorting protein Vps45): vps45delta (deletion, microscopy) PMID:17287531
- cnb1 (calcineurin regulatory subunit B): cnb1delta (deletion, microscopy) PMID:23956092
- mid2 (septin ring organizing protein): mid2delta (deletion, microscopy) PMID:12654901; mid2delta (deletion, microscopy) PMID:16317047
- stm1 (G-protein-coupled receptor Stm1): stm1+ (wild_type, Overexpression, microscopy) PMID:17346842
- wee1 (protein kinase Wee1): wee1-50 (amino_acid_mutation, Not assayed or wild type, microscopy) PMID:1549179
- rst2 (DNA-binding transcription factor, glucose starvation sensing, Rst2): rst2+ (wild_type, Overexpression, microscopy) PMID:29316864
- pmo25 (mo25 family protein Pmo25): pmo25-2 (amino_acid_mutation, Not assayed or wild type, microscopy) PMID:16325501
- cdc4 (myosin II light chain cdc4): cdc4-8 (amino_acid_mutation, Not assayed or wild type, microscopy) PMID:19279143
- scd1 (RhoGEF Scd1): scd1delta (deletion, microscopy) PMID:26941334
- spc2 (signal peptidase subunit Spc2): spc2delta (deletion, microscopy) PMID:23697806
- cem1 (3-oxoacyl-): cem1-424 (amino_acid_mutation, Not assayed or wild type, microscopy) PMID:33823662
- spn4 (septin Spn4): spn4delta (deletion, microscopy) PMID:25724972
- agn1 (cell wall glucan endo-1,3-alpha-glucosidase Agn1): agn1delta (deletion, microscopy) PMID:16317047
- naa25 (NatB N-acetyltransferase complex regulatory subunit Naa25): naa25delta (deletion, Particle size and count assay) PMID:20807799
- cyk3 (cytokinesis protein Cyk3): cyk3delta (deletion, microscopy) PMID:22573890

Further genes annotated to more specific terms (1):
- par2 (serine/threonine protein phosphatase PP2A regulatory subunit B-56 Par2)

Phenotype: increased septation index
A cell population phenotype in which the septation index is higher than normal. The septation index is the proportion of the population undergoing septation at any given time, and is usually around 10% (varying between 7-15%) for wild type.
Identifier: FYPO:0000650
Synonyms: increased number of septated cells
Parent terms: is a cell population phenotype; is a abnormal phenotype
Child terms with annotated genes: increased septation index in stationary phase (4)
